# developmental and epileptic encephalopathy 87

Organism: Homo sapiens
Source: Rat Genome Database disease ontology annotations
Evidence codes: IAGP association of genotype and phenotype

A developmental and epileptic encephalopathy characterized by global developmental delay, severely impaired motor and cognitive development, hypotonia, and onset of frequent refractory seizures or infantile spasms between 6 and 15 months of age that has material basis in heterozygous mutation in the CDK19 gene on chromosome 6q21.

Genes annotated directly (1):
- CDK19 (cyclin dependent kinase 19): IAGP from ClinVar; IAGP from OMIM; IAGP from ClinVar PMID:25741868

Identifier: DOID:0112221
Synonyms: DEE87; early infantile epileptic encephalopathy 87; EIEE87
Parent terms: is a early infantile epileptic encephalopathy; is a autosomal dominant disease; is a developmental and epileptic encephalopathy
